Organism: Sus scrofa
Source: Gene Ontology annotations
Aspect: molecular function
Evidence codes: EXP inferred from experiment; IEA electronic annotation

Genes annotated directly (1):
- DDO: enables, EXP PMID:17234685; IEA

GO term: D-glutamate oxidase activity
Catalysis of the reaction: D-glutamate + H2O + O2 = 2-oxoglutarate + H2O2 + NH4+.
Identifier: GO:0047821
Parent terms: is a D-amino-acid oxidase activity
